avian influenza
Caenorhabditis elegans, Alliance of Genome Resources disease annotations

An influenza that results in infection located in respiratory tract of humans, domestic and wild birds, has material basis in Influenza A virus (Alphainfluenzavirus influenzae), which is transmitted by contact with infected poultry. At least five strains of avian influenza A viruses (H5N1, H7N3, H7N2, H7N7 and H9N2) are known to cause human infections. The infection has symptom fever, has symptom cough, has symptom sore throat, has symptom muscle aches, has symptom nausea, has symptom diarrhea, has symptom vomiting, has symptom neurologic changes, has symptom pneumonia, and has symptom acute respiratory distress.

Identifier: DOID:4492
Synonyms: Avian Flu; avian influenzas; bird flu; Fowl Plague; influenza in bird; influenza in birds
Parent terms: is a influenza; is a Bird Diseases
Evidence codes: IEA electronic annotation

Associated genes (1):
- acn-1 (Inactive angiotensin-converting enzyme-related protein): implicated via orthology, IEA based on ACE2 (Hsa)
